# Absent central microtubular pair morphology of respiratory motile cilia

Organism: Homo sapiens
Source: Human Phenotype Ontology gene annotations

Absence of the two central microtubules of motile cilia with a 9+2 microtubuluar configuration.

Genes with this phenotype in their diseases (2):
- NME5 (NME/NM23 family member 5): ciliary dyskinesia, primary, 48, without situs inversus (OMIM:620032, 1/1)
- DNAJB13 (DnaJ heat shock protein family (Hsp40) member B13): primary ciliary dyskinesia 34 (OMIM:617091)

Identifier: HP:0012264
Parent terms: is a Abnormal respiratory motile cilium morphology
